# tarsal segment 1

Organism: Drosophila melanogaster
Source: FlyBase phenotype annotations (phenotypic class, or the anatomical structure affected)

Genes whose perturbation gives this phenotype (4):
- fz (frizzled): fz<unspecified> PMID:10485852
- Ser (Serrate): Ser<RX106> PMID:10357942
- dsh (dishevelled): dsh<unspecified> PMID:10485852
- pk (prickle): pk<sple-1> PMID:10485852
